Set: PMC9685809-DataSheet 2.pdf-0-MTOR MTOR
Species: Homo sapiens
Database: Enrichr library Rummagene kinases
Study: PMC9685809
Set type: gene sets mined from supplementary tables of open-access papers
Resource: https://rummagene.com/

Genes (15):
RB1, FGFR1, PDGFRB, CEBPA, KRAS, TP53, FBXW7, MET, CSF1R, ERBB4, LRP1B, JAK1, POLH, AXIN2, APC
